Organism: Rattus norvegicus
Source: Alliance of Genome Resources disease annotations
Evidence codes: IEA electronic annotation

Associated genes (1):
- Tulp1 (TUB like protein 1): implicated via orthology, IEA based on TULP1 (Hsa)

Disease: Leber congenital amaurosis 15
A Leber congenital amaurosis that has material basis in mutation in the TULP1 gene on chromosome 6p21.3.
Identifier: DOID:0110189
Synonyms: LCA15
Parent terms: is a autosomal recessive disease; is a Leber congenital amaurosis
